# ZNF782 (zinc finger protein 782)

Organism: Homo sapiens
Source: ChEA3 tissue library, lymphatic
Content: genes co-expressed with the factor in samples of this tissue

Co-expressed genes (300):
ZNF484, ZNF233, AKAP10, ASH1L, C4orf36, DENND4A, ALG11, ZNF506, SETX, BRD10, ZNF141, TNRC6B, KMT2C, DDX6, HTN3, CEP350, PHC3, MYCBP2, AKAP11, SIMC1, DOP1A, DTWD2, TMEM106A, PATE4, KANSL1,
GADL1, USF3, JMJD1C, ZNF770, VPS13B, BPTF, ZNF37A, OLA1P3, MLANA, MYH7B, C5orf63, ALMS1, KCNV1, INTS6, DDHD1, TET2, AKAP9, PPP1R26P1, DMXL1, ODCP, ZNF460, USP34, SHPRH, ZNF493, LINC02898,
ZNF510, PHF3, RP11-226E21.4, FBXL20, JARID2, INVS, SMG1, HEATR6, SMAD2, ZNF708, RALGAPA1, ZNF528, TTC34, NHLRC2, TUT4, ATAD2B, FBXL4, RP11-484L7.2, POU5F2, RIMKLBP2, ZNF480, EPS15P1, ATR, ZNF776, CFL1P1,
KMT2A, SPG11, OR11A1, CDK12, RESF1, ZNF780B, ZNF670-ZNF695, AGO3, MYLK3, PRDM7, BOD1L1, MBD5, CAPS2, LNPEP, ATF7IP, BIRC6, SON, GDAP2, TRIP11, GS1-124K5.2, ZNF780A, ZNF652, TMEM182, ATP10B, CCDC141,
CHD2, KDM4C, EP300, MED13, PHLPP2, RP11-455G16.1, PRR14L, CYB5R5, ATP9B, KCNRG, TYW5, SCAF8, ZNF773, BRWD1, CPEB3, RGPD8, ZBTB24, SPATA1, ANKRD44, KMT2E, FAM228B, ZNF66, ZNF208, ANKRD12, ZNF551,
ZNF737, NCOA3, CDKL1, ZNF585A, XRN1, CENPC, COL19A1, RP11-274B21.1, ZNF594, RP11-44D5.1, RBM48, VPS13C, PDE6A, BTBD18, SCAF11, MKLN1, POM121L7P, ZNF407, ZNF430, ZNF571, ZNF829, ZBTB43, TAMM41, KAT6A, PLEKHD1,
TEX35, ZNF85, SLC35D4, BLOC1S6, CYP46A1, ZNF490, TAS2R30, DOCK11, ZNF740, RP11-188C12.2, TMEM14EP, CHD9, RPAP2, ZNF507, BCOR, AKR1B15, ZNF17, ZNF568, ZNF800, AC008072.1, TAS2R18P, ZNF417, RP11-430C7.2, AC073052.1, ATM,
NPAT, GVINP1, WFDC11, ZNF419, VPS13D, CCDC83, REDIC1, CLLU1, PDZD9, REL, DDI2, PPP5D1P, LRRC37A4P, UTY, CCDC66, ZNF721, PRRC2C, ADAMTSL3, PDK1, EMSY, RUFY2, SPDYE3, ARID1B, PIKFYVE, ASB16,
FABP2, MGA, ZNF675, RICTOR, AC073333.1, NIPBL, PCNX4, ZNF441, RC3H1, POLN, RPS16P5, ZNF236, EFCAB3, ZNF43, TRIM38, TCEANC2, ZBTB26, PCF11, ZNF268, RNF169, OPRM1, IQCF3, FNDC9, ELK4, CCDC125,
CHD6, ZNF160, CNTRL, PABIR3, DCLRE1C, L2HGDH, ZNF398, ZBTB20, DISP1, C15orf62, ZFC3H1, NCOR1, PIK3C3, GPR52, MFSD1P1, HEATR5B, KANSL1L, ZNF614, TBCK, EFCAB13, MDM4, RSF1, ZSCAN12, RP11-386I23.1, ZC3H11D,
ZNF14, PHIP, OMA1, LHFPL5, HINFP, CNOT1, AL023806.1, KDM5A, FRYL, USP45, RAD51B, RP11-1264N5.1, NDE1, CEP135, NOPCHAP1, SMCHD1, C12orf42, KIAA1328, DNAJB7, PROX2, CYB5R4, PPIAL4G, SOD2, DIP2B, ZBED6,
TBC1D5, USP24, TMEM78, ZNF841, ZNF207, VCPIP1, CLN5, DPP8, SLC9B1, C12orf76, NSUN4, ZNF562, RP11-162A12.3, CHRM5, RP11-536C10.3, REV3L, WDPCP, MED23, RP11-10O17.1, ZNF514, PRORY, PSPN, CCDC18, RP11-34E5.4, ZNF852
